# OCI-Ly19

Organism: Homo sapiens
Source: Enrichr library DepMap WG CRISPR Screens Sanger CellLines 2019
Set type: genes whose CRISPR knockout reduces the fitness of a cancer cell line
Resource: https://depmap.org/

Genes (180):
MDM4 VMA21 PPA2 GTF3C5 EIF4G1 ARF6 ZEB2 MED12 IRS2 HSPD1 DLD NXF2 USP7 XRCC3 SMS NDOR1 PDSS1 F8A3 SFSWAP UBE2T MYB GPX4 KRTAP19-3 KRTAP10-4 UQCR10
FAM50A HNRNPA2B1 MKI67 KTI12 TCP10L3 ERCC6-PGBD3 CDK6 ARID1B RFWD3 CMTR1 UMPS RFK EAPP HSP90B1 ACIN1 LCE5A NONO SMG7 VCX2 GLE1 WDR48 GTF3C4 PNKP LRP8 MYH9
YWHAE CCNL1 PRAMEF7 KPNA4 GAPDH FANCD2 TCP11X2 DPY30 SDHB CENPF IREB2 KRT86 CTU1 MOCS3 PDCD2 OTUB1 RAD9A NXT1 CAB39 CTPS1 CDIPT RPL22L1 APEX2 TPI1 FNTB
PAF1 FANCA ATP1B3 FDPS PGK1 CHD7 GNB1L PAGR1 BAK1 MMS19 MRPL57 FPGS PPP1R15B CCND3 VEZT FANCL KRTAP19-7 CAD CFL1 PIGY ISY1-RAB43 STK11 GABPB1 NSMCE3 XRN1
TAFAZZIN NDRG3 ZNF705D PPM1D ACTR8 SLC4A7 RPP25L GLS MTHFD1 TLE4 NDC1 ATRX LIAS HSCB NR2C2AP MCL1 DHODH VCX ATF4 MSTO1 LCE3D SDHD CTAG1B MIOS YY1
TTC4 ARHGEF5 TACC3 PRAMEF11 UPK3BL1 FANCM TYMS PTBP1 PAX5 ACO2 IDH3A LIG1 CDIN1 PNMA6A WNK1 XRCC2 NRAS KRTAP10-9 CPOX KRT81 DCLRE1B GLRX3 TEN1 PPIE NMT1
PRDM1 SUZ12 TRIP13 YARS2 FAM25A ARHGEF35 FANCI DNAJA1 FECH GLRX5 POT1 PRB4 KRTAP10-6 DROSHA HUWE1 BCL2 AMY1B PFN1 ZNF236 IFNA21 SUMO2 GTF3C3 SEPHS2 SCGB1C1 RTCB
TOMM20 SDHAF2 DCAF15 CNOT1 ELOF1
